Organism: Mus musculus
Source: Mouse Genome Informatics, Mammalian Phenotype annotations of single-gene genotypes

Genes whose perturbation gives this phenotype (59):
- Ackr3 (atypical chemokine receptor 3): Ackr3<tm1.1Fma>/Ackr3<tm1.1Fma> PMID:17804806
- Acvr2b (activin receptor IIB): Acvr2b<tm1Enl>/Acvr2b<tm1Enl> PMID:9242489
- Adam19 (ADAM metallopeptidase domain 19): Adam19<Gt(Betageo)1Bbl>/Adam19<Gt(Betageo)1Bbl> PMID:14673146
- Ate1 (arginyltransferase 1): Ate1<tm1Avar>/Ate1<tm1Avar> PMID:12098698
- Atp2a2 (ATPase, Ca++ transporting, cardiac muscle, slow twitch 2): Atp2a2<tm1Fwuy>/Atp2a2<tm1Fwuy> PMID:11679415
- b2b1297Clo: b2b1297Clo/b2b1297Clo
- b2b1700Clo: b2b1700Clo/b2b1700Clo
- b2b1827Clo: b2b1827Clo/b2b1827Clo
- b2b464Clo: b2b464Clo/b2b464Clo
- Baz1b (bromodomain adjacent to zinc finger domain, 1B): Baz1b<tm1Ska>/Baz1b<tm1Ska> PMID:19470456; Baz1b<tm1Ska>/Baz1b<+> PMID:19470456
- Ccdc39 (coiled-coil domain containing 39): Ccdc39<b2b1735Clo>/Ccdc39<b2b1735Clo>
- Cep290 (centrosomal protein 290): Cep290<b2b1752Clo>/Cep290<b2b1752Clo>
- Cfc1 (cryptic, EGF-CFC family member 1): Cfc1<tm1Mms>/Cfc1<tm1Mms> PMID:10521397
- Cited2 (Cbp/p300-interacting transactivator, with Glu/Asp-rich carboxy-terminal domain, 2): Cited2<tm1Bha>/Cited2<tm1Bha> PMID:11694877
- Cntrl (centriolin): Cntrl<b2b1468.1Clo>/Cntrl<b2b1468.1Clo>; b2b1468Clo/b2b1468Clo
- Crebbp (CREB binding protein): Crebbp<Gt(U-San)112Imeg>/Crebbp<+> PMID:9949198
- Cybb (cytochrome b-245, beta polypeptide): Cybb<tm1Din>/? PMID:32655758
- Dand5 (DAN domain family member 5, BMP antagonist): Dand5<tm1Belo>/Dand5<tm1Belo> PMID:15466485
- Dhrs3 (dehydrogenase/reductase 3): Dhrs3<tm1Lex>/Dhrs3<tm1Lex> PMID:24005908
- Drc1 (dynein regulatory complex subunit 1): Drc1<b2b1654Clo>/Drc1<b2b1654Clo>
- Ep300 (E1A binding protein p300): Ep300<tm1Reck>/Ep300<+> PMID:14517255
- Fbln1 (fibulin 1): Fbln1<tm1Tmpl>/Fbln1<tm1Tmpl> PMID:18538758; Fbln1<Gt(XST011)Byg>/Fbln1<Gt(XST011)Byg> PMID:18538758; Fbln1<Gt(XST011)Byg>/Fbln1<tm1Tmpl> PMID:18538758
- Fgf15 (fibroblast growth factor 15): Fgf15<tm1Sms>/Fgf15<tm1Sms> PMID:15789410
- Flna (filamin, alpha): Flna<tm1.2Caw>/Y PMID:17172441
- Frem2 (Fras1 related extracellular matrix protein 2): Frem2<my-F11>/Frem2<my-F11> PMID:16087869
- Gata4 (GATA binding protein 4): Gata4<tm1Sho>/Gata4<tm1Sho> PMID:11297508; Gata4<tm1Grg>/Gata4<+> PMID:22589735
- Gdf1 (growth differentiation factor 1): Gdf1<tm1Sjl>/Gdf1<tm1Sjl> PMID:10700179
- Hey2 (hairy/enhancer-of-split related with YRPW motif 2): Hey2<tm1Gess>/Hey2<tm1Gess> PMID:12372253; Hey2<tm1Uts>/Hey2<tm1Uts> PMID:12372254
- Ift88 (intraflagellar transport 88): Ift88<cbbs>/Ift88<cbbs> PMID:19036983
- Jag1 (jagged 1): Jag1<Ndr>/Jag1<Ndr> PMID:29162437
- Kat6a (K(lysine) acetyltransferase 6A): Kat6a<tm1Avo>/Kat6a<tm1Avo> PMID:22921202
- Klf3 (Kruppel-like transcription factor 3 (basic)): Klf3<m1Cmhd>/Klf3<+> PMID:23874215; Klf3<m1Cmhd>/Klf3<m1Cmhd> PMID:23874215
- Lefty1 (left right determination factor 1): Lefty1<tm1Hmd>/Lefty1<tm1Hmd> PMID:9708731
- Megf8 (multiple EGF-like-domains 8): Megf8<hlb611>/Megf8<hlb611> PMID:18043505; Megf8<tm1.1Ddg>/Megf8<tm1.1Ddg> PMID:24052814; Megf8<Gt(G037A09)Wrst>/Megf8<Gt(G037A09)Wrst> PMID:24052814
- Mgrn1 (mahogunin, ring finger 1): Mgrn1<md-nc>/Mgrn1<md-nc> PMID:17075880; Mgrn1<md-2J>/Mgrn1<md-2J> PMID:17075880
- Nipbl (NIPBL cohesin loading factor): Nipbl<Gt(RRS564)Byg>/Nipbl<+> PMID:19763162
- Nkx2-5 (NK2 homeobox 5): Nkx2-5<tm1Wehi>/Nkx2-5<+> PMID:11073884; Nkx2-5<tm4Rph>/Nkx2-5<+> PMID:11073884; Nkx2-5<tm3.1Mwc>/Nkx2-5<+> PMID:28352650; 1 more
- Nodal (nodal growth differentiation factor): Nodal<tm1.2Rob>/Nodal<tm3Rob> PMID:12231623
- Nsd2 (nuclear receptor binding SET domain protein 2): Nsd2<tm1Ykan>/Nsd2<tm1Ykan> PMID:19483677
- Pcnt (pericentrin (kendrin)): Pcnt<Gt(RRU388)Byg>/Pcnt<Gt(RRU388)Byg> PMID:25220058
- Pcsk5 (proprotein convertase subtilisin/kexin type 5): Pcsk5<vcc>/Pcsk5<vcc> PMID:18519639; Pcsk5<tm2.1Prat>/Pcsk5<vcc> PMID:18519639
- Pds5a (PDS5 cohesin associated factor A): Pds5a<Gt(RRM243)Byg>/Pds5a<Gt(RRM243)Byg> PMID:19412548; Pds5a<Gt(RRM243)Byg>/Pds5a<+> PMID:19412548
- Pitx2 (paired-like homeodomain transcription factor 2): Pitx2<tm1Hmd>/Pitx2<tm1Hmd> PMID:16835440
- Pkd1 (polycystin 1, transient receptor potential channel interacting): Pkd1<tm1Rsa>/Pkd1<tm1Rsa> PMID:11593033
- Pkd2 (polycystin 2, transient receptor potential cation channel): Pkd2<tm2Som>/Pkd2<tm2Som> PMID:10615132
- Plagl1 (pleiomorphic adenoma gene-like 1): Plagl1<Gt(OST181461)Lex>/Plagl1<+> PMID:20167925; Plagl1<Gt(OST181461)Lex>/Plagl1<Gt(OST181461)Lex> PMID:20167925
- Plxnd1 (plexin D1): Plxnd1<em1Zho>/Plxnd1<em1Zho> PMID:34791216; Plxnd1<em1Zho>/Plxnd1<+> PMID:34791216
- Prickle1 (prickle planar cell polarity protein 1): Prickle1<tm1.2Asw>/Prickle1<tm1.2Asw> PMID:25190059
- Ptpn11 (protein tyrosine phosphatase, non-receptor type 11): Ptpn11<tm1Bgn>/Ptpn11<tm1Bgn> PMID:15273746; Ptpn11<tm7Bgn>/Ptpn11<tm7Bgn> PMID:19251646
- Rpgrip1l (Rpgrip1-like): Rpgrip1l<tm1a(EUCOMM)Wtsi>/Rpgrip1l<tm1a(EUCOMM)Wtsi>
- Sema3d (sema domain, immunoglobulin domain (Ig), short basic domain, secreted, (semaphorin) 3D): Sema3d<tm1.1Joe>/Sema3d<tm1.1Joe> PMID:23685842
- Setd5 (SET domain containing 5): Setd5<tm1a(EUCOMM)Wtsi>/Setd5<+>
- Sh3pxd2a (SH3 and PX domains 2A): Sh3pxd2a<tm1b(EUCOMM)Wtsi>/Sh3pxd2a<tm1b(EUCOMM)Wtsi>
- Sirt1 (sirtuin 1): Sirt1<tm1Fwa>/Sirt1<tm1Fwa> PMID:12960381; Sirt1<tm2Fwa>/Sirt1<tm2Fwa> PMID:12960381
- Srsf10 (serine and arginine-rich splicing factor 10): Srsf10<tm1Jalm>/Srsf10<tm1Jalm> PMID:19386262
- Tbx5 (T-box 5): Tbx5<tm1.1Jse>/Tbx5<+> PMID:16870172; Tbx5<tm1Jse>/Tbx5<+> PMID:16870172
- Zfpm2 (zinc finger protein, multitype 2): Zfpm2<tm1Sho>/Zfpm2<tm1Sho> PMID:10892744; Zfpm2<tm1.1Esv>/Zfpm2<tm1.1Esv> PMID:25196150
- Zic2 (zinc finger protein of the cerebellum 2): Zic2<iso>/Zic2<iso> PMID:29992973
- Zic3 (zinc finger protein of the cerebellum 3): Zic3<tm1Bca>/Zic3<tm1Bca> PMID:23184148; Zic3<tm1Bca>/Zic3<tm1Bca> PMID:11959836; Zic3<tm1Bca>/Y PMID:11959836; 1 more

Further genes annotated to more specific terms (39):
Cyp2c23, Sos1, b2b997Clo, Nr1d2, Epha3, Pds5b, Chtop, Ntrk3, avc2, b2b386.1Clo, Dync2h1, Pcsk6, Ntf3, Ccn1, Ift74, Dnah5, Nos3, Robo1, Osr1, Ltbp1, Gja5, Ift27, Ryr1, Cplane1, Cplane2,
b2b942Clo, Tll1, Ptcra, b2b2821Clo, Cc2d2a, b2b2736Clo, Anks6, B9d2, Tgfb2, Pdzk1, Bmp4, Dnah11, Foxh1, Cfap53

Phenotype: atrial septal defect
abnormal communications between the two upper chambers of the heart, including such defects in any or all of the ostium primum, ostium secundum, sinus venosus, and coronary sinus regions
Identifier: MP:0010403
Synonyms: ASD; atrial septum foramen; interatrial septal defect
Parent terms: is a abnormal interatrial septum morphology
Child terms with annotated genes: ostium primum atrial septal defect (19); ostium secundum atrial septal defect (12); common atrium (29)
